Set: protein-arginine n-methyltransferase activity
Species: Homo sapiens
Database: Harmonizome dataset GO Molecular Function Annotations
Description: Catalysis of the reaction: S-adenosyl-L-methionine + (protein)-arginine = S-adenosyl-L-homocysteine + (protein)-N-methyl-arginine. (Gene Ontology, GO_0016274)
Link: http://amigo.geneontology.org/amigo/term/GO:0016274
Set type: molecular function
Association: gene-molecular function associations from curated gene annotations
Measurement: association by literature curation

Genes (9):
- CARM1 (coactivator associated arginine methyltransferase 1)
- FBXO11 (F-box protein 11)
- PRMT1 (protein arginine methyltransferase 1)
- PRMT2 (protein arginine methyltransferase 2)
- PRMT3 (protein arginine methyltransferase 3)
- PRMT5 (protein arginine methyltransferase 5)
- PRMT6 (protein arginine methyltransferase 6)
- PRMT7 (protein arginine methyltransferase 7)
- PRMT8 (protein arginine methyltransferase 8)
